sodium channel inhibitor activity
Macaca mulatta, Gene Ontology annotations

Binds to and stops, prevents, or reduces the activity of a sodium channel.

Identifier: GO:0019871
Parent terms: is a ion channel inhibitor activity; is a sodium channel regulator activity
Aspect: molecular function
Evidence codes: IBA biological aspect of ancestor; IEA electronic annotation

Genes annotated directly (6):
- COMMD1 (copper metabolism domain containing 1): enables, IEA
- NEDD4 (NEDD4 E3 ubiquitin protein ligase): enables, IBA; IEA
- NEDD4L (NEDD4 like E3 ubiquitin protein ligase): enables, IEA; IBA
- PCSK9 (proprotein convertase subtilisin/kexin type 9): enables, IEA
- SCN1B (sodium voltage-gated channel beta subunit 1): enables, IBA
- SCN3B (sodium voltage-gated channel beta subunit 3): enables, IBA
